# PMC7439834-mmc3.xlsx-NHBE And PBMC-Up Regulated Genes Overlap Between NHBE Cells And PBMC Cells Datasets

Organism: Homo sapiens
Source: Enrichr library Rummagene signatures
Set type: gene sets mined from supplementary tables of open-access papers
Resource: https://rummagene.com/

Labelled up (203):
ABCC3, ADAMTS2, ADAP2, ADORA3, AFAP1, AIF1, ALDH2, ANKLE1, ANXA2, ANXA2P2, ANXA3, ARHGAP23, ARHGAP29, ARSB, ASS1, ATP11A, BCL3, BIRC3, BMP2K, BST1, C1QC, C1S, CAPG, CASP1, CCNB1,
CCRL2, CD180, CD38, CD74, CDKN2A, CDKN2B, CEBPD, CFB, CFP, CKS2, CLEC12A, CLEC4A, CLEC4D, CLIC1, CMTM4, CPNE8, CTSC, CTSS, CXCL1, CXCL10, CXCL16, CXCL2, CXCL3, CXCL5, CXCL6,
CYBB, CYP1B1, DAPP1, DRAM1, DTX3L, DUSP16, DUSP7, DYSF, ECM1, EHD4, ELK3, EPSTI1, EREG, F3, F5, FCGR1A, FCGR1BP, FGD6, FHL2, FHL3, FN1, FOSL1, GADD45A, GBP5, GLDC,
GNA15, HCLS1, HDGF, HERC6, HK2, HTRA1, IFI44, IFIH1, IFITM1, IFITM2, IFITM3, IFNGR1, IFNGR2, IGF2BP3, IGFBP7, IL1B, IL1R2, IL1RN, IL33, IRAK3, IRF5, IRF7, IRF9, ISG15, ISG20,
ITGB2, KIF24, KNSTRN, KPTN, KRT18, LDLR, LGALS3BP, LGALS9, LGALS9B, LGALS9C, LIPA, LPXN, LY86, LYN, MAP3K9, MAPK12, MERTK, MLKL, MPEG1, MRPL36, MT1X, MT2A, MX1, MX2, MYD88,
MYO10, MYO1B, NCF2, NEK2, NINJ1, NPL, OAF, OASL, OLIG1, OSMR, PARP9, PDIA5, PFKFB3, PIP5K1B, PLAT, PLBD1, PLP2, PML, PNP, PRDM1, PSMB9, PSTPIP2, PTGS2, RBMS2, RHOG,
RIGI, ROBO1, RPS6KC1, RRBP1, RSAD2, RUMY1, RUMY2, RUMY3, RUMY4, S100A11, SAMD4A, SAMD9L, SAMSN1, SAT1, SDC2, SDC4, SERPING1, SH3BGRL3, SH3PXD2B, SIRPA, SLC43A3, SLPI, SMAD3, SMIM3, SMOX,
SNX8, SOD2, STAB1, STAP2, STARD13, STAT1, STAT2, STIL, TFEC, TGM2, THBS1, TLN2, TLR4, TMEM106A, TMEM171, TNF, TRIM21, TROAP, TRPS1, UBE2L6, UNC93B1, UPP1, VAMP5, VDR, VNN1,
XAF1, ZC3H12A, ZC3H12C

Study: PMC7439834
